GO term: regulation of substrate adhesion-dependent cell spreading
Species: Macaca mulatta
Database: Gene Ontology annotations
Description: Any process that modulates the frequency, rate or extent of substrate adhesion-dependent cell spreading.
Identifier: GO:1900024
Synonyms: regulation of cell spreading during cell substrate adhesion; regulation of substrate adhesion dependent cell spreading
Parent terms: is a regulation of cell-substrate adhesion
Regulates: regulates substrate adhesion-dependent cell spreading
Child terms with annotated genes: negative regulation of substrate adhesion-dependent cell spreading (11); positive regulation of substrate adhesion-dependent cell spreading (28)
Aspect: biological process
Evidence codes: IEA electronic annotation

Genes annotated directly (2):
- CORO1C (coronin 1C): involved in, IEA
- PKP2 (plakophilin 2): involved in, IEA

Further genes annotated to more specific terms (38):
- ABL1 (ABL proto-oncogene 1, non-receptor tyrosine kinase)
- ACTN4 (actinin alpha 4)
- AIFM3 (apoptosis inducing factor mitochondria associated 3)
- AP1AR (adaptor related protein complex 1 associated regulatory protein)
- APOA1 (apolipoprotein A1)
- C1QBP (complement C1q binding protein)
- CALR (calreticulin)
- CARMIL1 (capping protein regulator and myosin 1 linker 1)
- CASS4 (Cas scaffold protein family member 4)
- CDC42 (cell division cycle 42)
- CIB1 (calcium and integrin binding 1)
- CRK (CRK proto-oncogene, adaptor protein)
- CRKL (CRK like proto-oncogene, adaptor protein)
- DMTN (dematin actin binding protein)
- DOCK5 (dedicator of cytokinesis 5)
- FBLN1 (fibulin 1)
- FERMT2 (FERM domain containing kindlin 2)
- FLNA (filamin A)
- GSK3B (glycogen synthase kinase 3 beta)
- ILK (integrin linked kinase)
- ITGB1BP1 (integrin subunit beta 1 binding protein 1)
- KANK1 (KN motif and ankyrin repeat domains 1)
- MDK (midkine)
- MELTF (melanotransferrin)
- MYADM (myeloid associated differentiation marker)
- MYOC (myocilin)
- NEDD9 (neural precursor cell expressed, developmentally down-regulated 9)
- NRP1 (neuropilin 1)
- OLFM4 (olfactomedin 4)
- OMA1 (OMA1 zinc metallopeptidase)
- P4HB (prolyl 4-hydroxylase subunit beta)
- RAC3 (Rac family small GTPase 3)
- RCC2 (regulator of chromosome condensation 2)
- RREB1 (ras responsive element binding protein 1)
- SPRY4 (sprouty RTK signaling antagonist 4)
- TESK1 (testis associated actin remodelling kinase 1)
- TRIOBP (TRIO and F-actin binding protein)
- UNC13D (unc-13 homolog D)
